Set: GOBP_PROTEIN_LOCALIZATION_TO_MITOCHONDRION
Species: Mus musculus
Database: MSigDB 2026.2.Mm, GO biological process
Description: protein localization to mitochondrion
Exact source: GO:0070585

Members (101):
4930550C14Rik Adcy10 Aip Akt1 Ap3b1 Atp5if1 Bag1 Bag3 Bag4 Bax Bbc3 Bcap31 Bcs1l Bid Bnip3l Cdkn2a Chchd4 Cox18 Ddit3 Dele1 Dnaja1 Dnajc15 Dnajc19 Dnlz Dnm1l
Dusp18 Dusp21 Eif2ak1 Fbxo7 Fbxw7 Fkbp8 Grpel1 Grpel2 Gsk3a Hk1 Hk2 Hsp90aa1 Hspa1l Hspa4 Hsph1 Immp1l Immp2l Isg15 Lrrk2 Maip1 Mapt Marchf5 Mavs Mff Mgarp
Moap1 Mtch1 Mtch2 Mtx1 Mtx2 Mtx3 Nol3 Oma1 Oxa1l Pam16 Parl Pin1 Pin1rt1 Pink1 Pmaip1 Pmpca Pmpcb Ppp2r2b Prkaa1 Prkn Ptpn5 Rala Rnf186 Romo1 Samm50
Sarm1 Sh3glb1 Siah3 Sirt4 Srebf1 Timm17a Timm17b Timm21 Timm23 Timm44 Timm50 Timm8a1 Tmem126a Tomm20 Tomm20l Tomm22 Tomm34 Tomm40 Tomm40l Tomm5 Tomm7 Tomm70a Trabd Tspo Uqcrc1
Ywhaz
